LONRF1 (Homo sapiens): relations recorded in MSigDB transcription factor motif sets

LONRF1 has its expression controlled by FOXF2; REPIN1.